# protein linear deubiquitination

Organism: Danio rerio
Source: Gene Ontology annotations
Aspect: biological process
Evidence codes: IDA direct assay; ISS sequence or structural similarity

A protein deubiquitination process in which a linear polymer of ubiquitin, formed by the amino-terminal methionine (M1) of one ubiquitin molecule and by the carboxy-terminal glycine (G76) of the next, is removed from a protein.

Genes annotated directly (2):
- spata2 (spermatogenesis associated 2): involved in, ISS
- cyld (CYLD lysine 63 deubiquitinase): acts upstream of or within, IDA PMID:25686088

Identifier: GO:1990108
Parent terms: is a protein deubiquitination
